# cation transport

Organism: Homo sapiens
Source: Harmonizome dataset GO Biological Process Annotations 2015
Set type: biological process

The directed movement of cations, atoms or small molecules with a net positive charge, into, out of or within a cell, or between cells, by means of some agent such as a transporter or pore. (Gene Ontology, GO_0006812)

Genes (775):
ABCB11, ABCC8, ABCC9, ACACA, ACACB, ADA, ADCYAP1, ADORA3, ADRA1A, ANK1, ANK2, ANO1, ANO10, ANO6, ANXA6, AOC1, AOC3, AQP1, ARMC1, ASIC1, ASIC2, ASIC3, ASIC4, ASIC5, ATOX1,
ATP10D, ATP12A, ATP13A1, ATP13A2, ATP13A3, ATP13A4, ATP13A5, ATP1A1, ATP1A2, ATP1A3, ATP1A4, ATP1B1, ATP1B2, ATP1B3, ATP1B4, ATP2A1, ATP2A2, ATP2A3, ATP2B1, ATP2B2, ATP2B3, ATP2B4, ATP2C1, ATP2C2, ATP4A,
ATP4B, ATP5F1A, ATP5F1B, ATP5F1C, ATP5F1D, ATP5F1E, ATP5MC1, ATP5MC2, ATP5MC3, ATP5ME, ATP5MF, ATP5MG, ATP5MGL, ATP5PB, ATP5PD, ATP5PF, ATP5PO, ATP6AP1, ATP6AP1L, ATP6V0A1, ATP6V0A2, ATP6V0A4, ATP6V0B, ATP6V0C, ATP6V0D1,
ATP6V0D2, ATP6V0E1, ATP6V0E2, ATP6V1A, ATP6V1B1, ATP6V1B2, ATP6V1C1, ATP6V1C2, ATP6V1D, ATP6V1E1, ATP6V1E2, ATP6V1F, ATP6V1G1, ATP6V1G2, ATP6V1G3, ATP6V1H, ATP7A, ATP7B, ATP8A1, AZIN2, BHLHA15, BSPRY, BTK, CACFD1, CACHD1,
CACNA1A, CACNA1B, CACNA1C, CACNA1D, CACNA1E, CACNA1F, CACNA1G, CACNA1H, CACNA1I, CACNA1S, CACNA2D1, CACNA2D2, CACNA2D3, CACNA2D4, CACNB1, CACNB2, CACNB3, CACNB4, CACNG1, CACNG2, CACNG3, CACNG4, CACNG5, CACNG6, CACNG7,
CACNG8, CALCRL, CALHM1, CALHM2, CALHM3, CALHM4, CALHM5, CALHM6, CAMK2A, CAMK2B, CAMK2G, CASK, CASR, CATSPER1, CATSPER2, CATSPER3, CATSPER4, CAV1, CBLIF, CCL19, CCL21, CCL3, CCL5, CCL8, CCN2,
CCR1, CCR5, CCR7, CCS, CCT8L2, CDH23, CDK2, CDK5, CDKN1B, CHERP, CHP1, CHRM5, CHRNA1, CHRNA10, CHRNA2, CHRNA3, CHRNA4, CHRNA5, CHRNA6, CHRNA9, CHRNB1, CHRNB2, CHRNB3, CHRNB4, CHRND,
CHRNE, CHRNG, CLCA1, CLDN16, CLN3, CLTC, CNGA1, CNGA2, CNGA3, CNGA4, CNGB1, CNGB3, CNNM2, COA6, COMMD3, COMMD9, CORO1A, COX10, COX11, COX15, COX17, COX4I1, COX4I2, COX5A, COX5B,
COX6A1, COX6A2, COX6B1, COX6B2, COX6C, COX7A1, COX7A2, COX7A2L, COX7B, COX7B2, COX7C, COX8A, COX8C, COXFA4, CP, CPT1A, CPT1B, CPT2, CRACR2A, CRACR2B, CSN2, CUL5, CUTC, CYB5A, CYP27B1,
CYSLTR1, DDIT3, DMAC2L, DNM2, DRD1, DRD2, EDN1, EDNRA, ERO1A, F2R, FCER1A, FCER1G, FGF2, FKBP1A, FKBP1B, FKBP4, FTH1, FTHL17, FTL, FTMT, FXYD2, FXYD4, FYN, GAR1, GAS6,
GCK, GJA4, GJA5, GPM6A, GRIN1, GRIN2A, GRIN2B, GRIN2C, GRIN3A, GRIN3B, GRM7, HCN1, HCN2, HCN3, HCN4, HEPH, HEPHL1, HFE, HPN, HTR2A, HTR2B, HTR2C, HTR3A, HTR3B, HVCN1,
IBTK, IL1RAPL1, IREB2, ITGAV, ITPR1, ITPR2, ITPR3, JPH1, JPH2, JPH3, JPH4, KCNA1, KCNA10, KCNA2, KCNA3, KCNA4, KCNA5, KCNA6, KCNA7, KCNAB1, KCNAB2, KCNAB3, KCNB1, KCNB2, KCNC1,
KCNC2, KCNC3, KCNC4, KCND1, KCND2, KCND3, KCNE1, KCNE2, KCNE3, KCNE4, KCNE5, KCNF1, KCNG1, KCNG2, KCNG3, KCNG4, KCNH1, KCNH2, KCNH3, KCNH4, KCNH5, KCNH6, KCNH7, KCNH8, KCNIP1,
KCNIP2, KCNIP3, KCNIP4, KCNJ1, KCNJ10, KCNJ11, KCNJ12, KCNJ13, KCNJ14, KCNJ15, KCNJ16, KCNJ2, KCNJ3, KCNJ4, KCNJ5, KCNJ6, KCNJ8, KCNJ9, KCNK1, KCNK10, KCNK12, KCNK13, KCNK15, KCNK16, KCNK17,
KCNK18, KCNK2, KCNK3, KCNK4, KCNK5, KCNK6, KCNK7, KCNK9, KCNMA1, KCNMB1, KCNMB2, KCNMB3, KCNMB4, KCNN1, KCNN2, KCNN3, KCNN4, KCNQ1, KCNQ2, KCNQ3, KCNQ4, KCNQ5, KCNS1, KCNS2, KCNS3,
KCNT1, KCNT2, KCNU1, KCNV1, KCNV2, KLHL3, LCK, LMTK2, LOXHD1, LTF, LYN, MAGT1, MCOLN1, MCOLN2, MCOLN3, MCU, MCUB, MCUR1, MELTF, MICU1, MICU2, MMGT1, MRS2, MS4A12, MT-ATP6,
MT-ATP8, MT-CO1, MT-CO2, MT-CO3, MT-CYB, MT3, MTMR6, MYB, NALCN, NCS1, NDUFA9, NECTIN1, NEDD4L, NFATC1, NFKBIE, NHERF1, NIPA1, NIPA2, NIPAL1, NIPAL2, NIPAL3, NIPAL4, NMUR1, NMUR2, NNT,
NOL3, NOX1, NOX5, NPY, NSF, OAZ3, OCA2, OPRM1, ORAI1, ORAI3, P2RX1, P2RX2, P2RX3, P2RX4, P2RX5, P2RX6, P2RX7, P2RY12, PANX1, PANX2, PANX3, PARK7, PDE2A, PDZK1, PICALM,
PIEZO1, PIEZO2, PKD1, PKD1L1, PKD1L3, PKD2, PKD2L1, PKD2L2, PKDREJ, PLCG2, PLCZ1, PLN, PPP3CA, PRKAA2, PRKAB2, PRKAG2, PRKCB, PRKCE, PRKN, PSEN1, PSEN2, PTPRC, RAB11B, RAMP1, RAMP2,
RAMP3, RASA3, REP15, REST, RHAG, RHBG, RHCE, RHCG, RHD, RYR1, RYR2, RYR3, SARAF, SCARA5, SCN10A, SCN11A, SCN1A, SCN1B, SCN2A, SCN2B, SCN3A, SCN3B, SCN4A, SCN4B, SCN5A,
SCN7A, SCN8A, SCN9A, SCNN1A, SCNN1B, SCNN1D, SCNN1G, SCO1, SCO2, SELENOK, SERINC1, SERINC2, SERINC3, SERINC5, SFXN1, SGK1, SHROOM2, SLC10A1, SLC10A2, SLC10A4, SLC10A5, SLC10A6, SLC10A7, SLC11A1, SLC11A2,
SLC12A1, SLC12A2, SLC12A3, SLC12A4, SLC12A5, SLC12A6, SLC12A7, SLC12A8, SLC13A1, SLC13A2, SLC13A3, SLC13A4, SLC13A5, SLC15A1, SLC15A2, SLC15A4, SLC17A1, SLC17A2, SLC17A3, SLC17A4, SLC17A5, SLC17A6, SLC17A7, SLC17A8, SLC18A2,
SLC18A3, SLC1A1, SLC1A4, SLC1A5, SLC20A1, SLC20A2, SLC22A1, SLC22A13, SLC22A14, SLC22A16, SLC22A2, SLC22A3, SLC22A4, SLC22A5, SLC23A1, SLC23A2, SLC24A1, SLC24A2, SLC24A3, SLC24A4, SLC24A5, SLC25A15, SLC25A17, SLC25A20, SLC25A25,
SLC25A37, SLC25A42, SLC2A10, SLC2A9, SLC30A1, SLC30A10, SLC30A2, SLC30A3, SLC30A4, SLC30A5, SLC30A6, SLC30A7, SLC30A8, SLC30A9, SLC31A1, SLC31A2, SLC32A1, SLC33A1, SLC33A2, SLC34A1, SLC34A2, SLC34A3, SLC35A1, SLC35A2, SLC35A3,
SLC35A4, SLC35A5, SLC35G1, SLC36A1, SLC36A2, SLC36A3, SLC36A4, SLC38A1, SLC38A10, SLC38A11, SLC38A2, SLC38A3, SLC38A4, SLC38A5, SLC38A6, SLC38A7, SLC38A8, SLC39A1, SLC39A10, SLC39A11, SLC39A12, SLC39A13, SLC39A14, SLC39A2, SLC39A3,
SLC39A4, SLC39A5, SLC39A6, SLC39A7, SLC39A8, SLC39A9, SLC3A2, SLC40A1, SLC41A1, SLC41A2, SLC41A3, SLC44A1, SLC44A2, SLC44A4, SLC47A1, SLC4A10, SLC4A11, SLC4A4, SLC4A5, SLC4A7, SLC4A8, SLC4A9, SLC5A1, SLC5A10, SLC5A11,
SLC5A12, SLC5A2, SLC5A4, SLC5A5, SLC5A6, SLC5A7, SLC5A8, SLC5A9, SLC60A2, SLC66A1, SLC67A1, SLC6A15, SLC6A17, SLC6A20, SLC6A3, SLC6A4, SLC6A5, SLC6A7, SLC6A8, SLC6A9, SLC7A1, SLC7A10, SLC7A2, SLC7A3, SLC7A8,
SLC8A1, SLC8A2, SLC8A3, SLC8B1, SLC9A1, SLC9A2, SLC9A3, SLC9A4, SLC9A5, SLC9A6, SLC9A7, SLC9A8, SLC9A9, SLC9B1, SLC9B2, SLC9C1, SLC9C2, SLC9D1, SLN, SMDT1, SNAP23, SNCA, SNX3, SRI, STEAP1,
STEAP1B, STEAP2, STEAP3, STEAP4, STIM1, STIM2, STOML2, SURF1, SYK, TAF7, TCIRG1, TCN1, TCN2, TF, TFR2, TFRC, TMC1, TMC2, TMEM165, TMEM266, TMEM37, TMEM38A, TMEM38B, TMEM63C, TPCN1,
TPCN2, TPT1, TRAPPC10, TRDN, TRPA1, TRPC1, TRPC3, TRPC4, TRPC4AP, TRPC5, TRPC6, TRPC7, TRPM1, TRPM2, TRPM3, TRPM4, TRPM5, TRPM6, TRPM7, TRPM8, TRPV1, TRPV2, TRPV3, TRPV4, TRPV5,
TRPV6, TSC1, TTYH1, TUSC3, UCP1, UCP2, UCP3, UQCR10, UQCR11, UQCRC1, UQCRFS1, UQCRH, UQCRQ, VDR, VPS4B, VPS9D1, WNK4, XBP1, XCL1, XCR1, YWHAZ, ZDHHC13, ZDHHC17, ZP2, ZP3

Link: http://amigo.geneontology.org/amigo/term/GO:0006812
